dna secondary structure binding
Homo sapiens, Harmonizome dataset GO Molecular Function Annotations 2015

Interacting selectively and non-covalently with DNA containing secondary structure elements such as four-way junctions, bubbles, loops, Y-form DNA, or double-strand/single-strand junctions. (Gene Ontology, GO_0000217)

Link: http://amigo.geneontology.org/amigo/term/GO:0000217
Set type: molecular function

Genes (18):
MSH6, ERCC5, WRN, YY1, NEIL3, RAD51C, MSH2, RAD51B, BLM, MSH3, XRCC3, RAD18, RECQL4, NR0B1, MEN1, XRCC2, XPC, RAD51D
